Mta2 (metastasis-associated gene family, member 2) (part 4 of 4)
Mus musculus, TFLink, small- and large-scale evidence

Targets, continued:
Sh2d1b1, Sh2d2a, Sh2d3c, Sh3bgrl, Sh3bgrl2, Sh3bgrl3, Sh3bp1, Sh3bp2, Sh3bp4, Sh3bp5, Sh3bp5l, Sh3d19, Sh3gl1, Sh3gl2, Sh3gl3, Sh3glb1, Sh3glb2, Sh3kbp1, Sh3pxd2a, Sh3rf1, Sh3rf3, Sh3tc1, Sh3yl1, Shank3, Sharpin,
Shb, Shc1, Shc2, Shc3, Shc4, Shcbp1, Shcbp1l, Shf, Shfl, Shisa2, Shisa4, Shisa5, Shisa6, Shisa7, Shisal2a, Shkbp1, Shld1, Shld2, Shmt1, Shmt2, Shoc2, Shpk, Shprh, Shq1, Shroom1,
Shroom2, Shroom3, Shroom4, Siae, Siah1a, Siah1b, Siah2, Sidt1, Sidt2, Siglecl2, Sigmar1, Sik2, Sik3, Sike1, Sil1, Simc1, Sin3a, Sin3b, Sinhcaf, Sipa1, Sipa1l1, Sipa1l3, Sir2l1, Siral2, Sirpa,
Sirt1, Sirt2, Sirt3, Sirt4, Sirt6, Sirt7, Sit1, Siva1, Six1, Six4, Six5, Ska1, Ska3, Skap1, Skap2, Ski, Skic2, Skic3, Skic8, Skil, Skp1, Skp2, Sla, Sla2, Slain1,
Slain2, Slamf1, Slamf6, Slamf7, Slamf9, Slbp, Slc10a3, Slc10a7, Slc11a1, Slc11a2, Slc12a2, Slc12a4, Slc12a5, Slc12a6, Slc12a7, Slc12a8, Slc12a9, Slc13a5, Slc14a1, Slc15a4, Slc16a1, Slc16a10, Slc16a11, Slc16a13, Slc16a14,
Slc16a3, Slc16a5, Slc16a6, Slc16a9, Slc17a5, Slc17a9, Slc18a2, Slc19a1, Slc19a2, Slc19a3, Slc1a1, Slc1a2, Slc1a4, Slc1a5, Slc20a1, Slc22a15, Slc22a17, Slc22a21, Slc22a23, Slc22a5, Slc23a2, Slc24a3, Slc24a4, Slc25a1, Slc25a10,
Slc25a11, Slc25a12, Slc25a13, Slc25a14, Slc25a15, Slc25a16, Slc25a17, Slc25a19, Slc25a20, Slc25a22, Slc25a23, Slc25a25, Slc25a26, Slc25a27, Slc25a28, Slc25a29, Slc25a3, Slc25a30, Slc25a32, Slc25a33, Slc25a35, Slc25a36, Slc25a38, Slc25a39, Slc25a4,
Slc25a40, Slc25a42, Slc25a44, Slc25a45, Slc25a46, Slc25a5, Slc25a51, Slc25a53, Slc26a11, Slc26a2, Slc26a6, Slc26a7, Slc27a2, Slc27a3, Slc27a4, Slc27a6, Slc28a2, Slc29a1, Slc29a2, Slc29a3, Slc2a10, Slc2a3, Slc2a4, Slc2a6, Slc2a8,
Slc2a9, Slc30a1, Slc30a2, Slc30a3, Slc30a4, Slc30a5, Slc30a6, Slc30a7, Slc30a9, Slc31a1, Slc31a2, Slc32a1, Slc33a1, Slc33a2, Slc34a3, Slc35a1, Slc35a2, Slc35a3, Slc35a4, Slc35a5, Slc35b1, Slc35b2, Slc35b3, Slc35b4, Slc35c1,
Slc35d1, Slc35d3, Slc35e1, Slc35e2, Slc35e3, Slc35e4, Slc35f1, Slc35f3, Slc35f4, Slc35f5, Slc35f6, Slc35g1, Slc35g3, Slc35h1, Slc36a1, Slc36a4, Slc37a1, Slc37a2, Slc37a3, Slc37a4, Slc38a1, Slc38a10, Slc38a12, Slc38a2, Slc38a6,
Slc38a7, Slc38a9, Slc39a1, Slc39a10, Slc39a11, Slc39a13, Slc39a14, Slc39a2, Slc39a3, Slc39a4, Slc39a6, Slc39a7, Slc39a8, Slc39a9, Slc3a2, Slc40a1, Slc41a1, Slc41a2, Slc41a3, Slc43a1, Slc43a2, Slc43a3, Slc44a1, Slc44a3, Slc45a3,
Slc45a4, Slc46a3, Slc47a1, Slc47a2, Slc48a1, Slc49a3, Slc49a4, Slc4a11, Slc4a1ap, Slc4a2, Slc4a3, Slc4a7, Slc4a8, Slc50a1, Slc52a2, Slc52a3, Slc5a11, Slc5a3, Slc5a5, Slc5a6, Slc5a9, Slc60a1, Slc60a2a, Slc60a2b, Slc60a2c,
Slc61a1, Slc66a1, Slc66a2, Slc66a3, Slc67a2, Slc68a1, Slc68a2, Slc6a16, Slc6a17, Slc6a19, Slc6a20a, Slc6a21, Slc6a6, Slc6a7, Slc6a8, Slc6a9, Slc71a2, Slc72a1, Slc75a1, Slc7a1, Slc7a2, Slc7a3, Slc7a4, Slc7a5, Slc7a6,
Slc7a6os, Slc7a7, Slc7a8, Slc8b1, Slc9a1, Slc9a2, Slc9a3, Slc9a4, Slc9a5, Slc9a7, Slc9a8, Slc9a9, Slc9b1, Slc9d1, Slco3a1, Slco4a1, Slco5a1, Slf1, Slf2, Slfn3, Slfn5, Slfn8, Slfn9, Slirp, Slit2,
Slit3, Slitrk4, Slk, Slmap, Slpi, Sltm, Slu7, Slx1b, Slx4, Slx4ip, Slx9, Smad1, Smad2, Smad3, Smad4, Smad5, Smad6, Smad7, Smad9, Smagp, Smap1, Smap2, Smarca4, Smarca5, Smarcad1,
Smarcal1, Smarcb1, Smarcc1, Smarcc2, Smarcd1, Smarcd2, Smarcd3, Smarce1, Smc1a, Smc2, Smc3, Smc4, Smc5, Smc6, Smchd1, Smco3, Smcr8, Smdt1, Smg1, Smg5, Smg6, Smg7, Smg8, Smg9, Smim1,
Smim10l1, Smim11, Smim12, Smim13, Smim14, Smim17, Smim19, Smim20, Smim24, Smim26, Smim29, Smim30, Smim33, Smim35, Smim5, Smim7, Smim8, Smn1, Smndc1, Smo, Smoc2, Smox, Smpd1, Smpd2, Smpd3,
Smpd4, Smpd5, Smpdl3b, Sms, Smtn, Smtnl1, Smu1, Smurf1, Smurf2, Smyd2, Smyd3, Smyd4, Smyd5, Snai1, Snai2, Snap23, Snap29, Snap47, Snap91, Snapc1, Snapc2, Snapc3, Snapc4, Snapc5, Snapin,
Sncaip, Snd1, Sned1, Snf8, Snhg16, Snip1, Snn, Snph, Snrk, Snrnp200, Snrnp25, Snrnp27, Snrnp35, Snrnp40, Snrnp48, Snrnp70, Snrpa, Snrpa1, Snrpb, Snrpb2, Snrpc, Snrpd1, Snrpd2, Snrpd3, Snrpe,
Snrpf, Snrpg, Snta1, Sntb2, Sntg1, Snu13, Snupn, Snw1, Snx1, Snx10, Snx11, Snx12, Snx13, Snx14, Snx15, Snx16, Snx17, Snx18, Snx19, Snx2, Snx20, Snx21, Snx24, Snx25, Snx27,
Snx29, Snx3, Snx30, Snx32, Snx33, Snx4, Snx5, Snx6, Snx7, Snx8, Snx9, Soat1, Sobp, Socs1, Socs2, Socs3, Socs4, Socs5, Socs6, Socs7, Sod1, Sod2, Sod3, Son, Sorbs2,
Sorcs1, Sorcs2, Sord, Sorl1, Sort1, Sos1, Sos2, Sowahb, Sowahc, Sox11, Sox12, Sox13, Sox14, Sox15, Sox17, Sox4, Sox5, Sox9, Sp1, Sp100, Sp110, Sp2, Sp3, Sp4, Spa17,
Spaca6, Spaca9, Spag1, Spag4, Spag5, Spag6, Spag7, Spag9, Sparcl1, Spart, Spast, Spata1, Spata13, Spata17, Spata2, Spata20, Spata24, Spata2l, Spata3, Spata32, Spata33, Spata6, Spata6l, Spata7, Spats1,
Spats2, Spc24, Spc25, Spcs1, Spcs2, Spcs3, Spdl1, Spdya, Spdye4b, Specc1, Specc1l, Spef1l, Spef2, Speg, Spg11, Spg21, Spg7, Sphk1, Sphk2, Spi1, Spic, Spice1, Spidr, Spin1, Spin4,
Spindoc, Spink10, Spink2, Spink4, Spint1, Spire2, Spmap2, Spmip2, Spmip7, Spn, Spns1, Spns2, Spns3, Spo11, Spock1, Spock2, Spon2, Spop, Spopl, Spout1, Spp1, Sppl2a, Sppl2b, Sppl3, Spr,
Spred1, Spred2, Spred3, Spring1, Spry1, Spry2, Spry4, Spryd3, Spryd4, Spryd7, Spsb1, Spsb2, Spsb3, Spsb4, Spta1, Sptan1, Sptb, Sptbn1, Sptbn4, Sptlc1, Sptlc2, Sptssa, Spty2d1, Spz1, Sqle,
Sqor, Sra1, Srbd1, Srcap, Srcin1, Srd5a1, Srd5a3, Srebf1, Srebf2, Srek1ip1, Srf, Srfbp1, Srgap1, Srgap2, Srgap3, Srgn, Sri, Srl, Srm, Srp14, Srp19, Srp68, Srp9, Srpk1, Srpk2,
Srpra, Srprb, Srr, Srrd, Srrm1, Srrm2, Srrm3, Srrt, Srsf1, Srsf10, Srsf11, Srsf2, Srsf3, Srsf4, Srsf5, Srsf6, Srsf7, Srsf9, Srxn1, Ss18, Ss18l1, Ss18l2, Ssb, Ssbp1, Ssbp2,
Ssbp3, Ssbp4, Ssc4d, Ssh2, Ssh3, Ssmem1, Ssna1, Sspn, Sspo, Ssr1, Ssr2, Ssr3, Ssr4, Ssrp1, Sstr2, Sstr4, Ssu72, Ssx2ip, St13, St14, St3gal2, St3gal3, St3gal4, St3gal5, St3gal6,
St6gal1, St6galnac2, St6galnac3, St6galnac4, St6galnac6, St7, St7l, St8sia1, St8sia3, St8sia4, Stag1, Stag2, Stag3, Stam, Stam2, Stambp, Stambpl1, Stap1, Stard10, Stard13, Stard3, Stard3nl, Stard4, Stard5, Stard6,
Stard7, Stard8, Stard9, Stat3, Stat5a, Stat5b, Stat6, Stau1, Stau2, Stc1, Stc2, Steap1, Steap2, Steap3, Steap4, Stil, Stim1, Stim2, Stimate, Sting1, Stip1, Stk10, Stk11, Stk11ip, Stk16,
Stk17b, Stk24, Stk25, Stk26, Stk3, Stk31, Stk32a, Stk32b, Stk32c, Stk33, Stk35, Stk36, Stk38, Stk38l, Stk39, Stk4, Stk40, Stkld1, Stmn1, Stmn2, Stn1, Stom, Stoml1, Stoml2, Ston1,
Ston2, Stox1, Stox2, Stpg1, Stpg2, Stra6, Strada, Stradb, Strap, Strbp, Strip1, Strip2, Strn3, Strn4, Stt3a, Stt3b, Stub1, Stum, Stx11, Stx12, Stx16, Stx17, Stx18, Stx1a, Stx2,
Stx3, Stx4a, Stx5a, Stx6, Stx7, Stx8, Stxbp1, Stxbp2, Stxbp3, Stxbp4, Stxbp5, Styk1, Styx, Styxl1, Styxl2, Sub1, Sucla2, Suclg1, Suco, Suds3, Sufu, Sugct, Sugp1, Sugp2, Sugt1,
Sulf1, Sulf2, Sult1a1, Sult2b1, Sult4a1, Sult6b1, Sumf1, Sumf2, Sumo1, Sumo2, Sumo3, Sun1, Sun2, Suox, Supt16, Supt20, Supt3, Supt4a, Supt5, Supt6, Supt7l, Supv3l1, Surf1, Surf2, Surf4,
Surf6, Susd1, Susd3, Susd4, Susd5, Susd6, Suv39h1, Suv39h2, Suz12, Sv2c, Svbp, Svep1, Svil, Svop, Swap70, Swi5, Swsap1, Swt1, Syap1, Syce2, Syde2, Syf2, Syk, Sympk, Syn1,
Syn2, Syn3, Syncrip, Syndig1, Syndig1l, Syne2, Syne3, Syne4, Syngr1, Syngr2, Syngr4, Synj1, Synj2, Synj2bp, Synm, Synpo, Synrg, Syp, Sypl1, Sys1, Syt10, Syt11, Syt14, Syt16, Syt2,
Syt7, Sytl1, Syvn1, Szrd1, Szt2, Taar2, Tab1, Tab2, Tab3, Tac4, Tacc1, Tacc2, Tacc3, Taco1, Tada1, Tada2a, Tada2b, Tada3, Taf1, Taf10, Taf11, Taf12, Taf13, Taf15, Taf1a,
Taf1b, Taf1c, Taf1d, Taf3, Taf4, Taf4b, Taf5, Taf5l, Taf6, Taf6l, Taf7, Taf8, Taf9, Taf9b, Tafa2, Tafa3, Tafa5, Tagln, Tagln2, Tagln3, Tal1, Taldo1, Tamalin, Tamm41, Tanc1,
Tanc2, Tango2, Tango6, Tank, Taok1, Taok2, Taok3, Tap1, Tap2, Tapbp, Tapbpl, Tapt1, Tarbp1, Tarbp2, Tardbp, Tarm1, Tars1, Tars2, Tars3, Tas1r1, Tasor, Tasor2, Tasp1, Tatdn1, Tatdn2,
Tatdn3, Tax1bp1, Tax1bp3, Taz, Tbc1d1, Tbc1d10a, Tbc1d10b, Tbc1d10c, Tbc1d12, Tbc1d13, Tbc1d14, Tbc1d15, Tbc1d16, Tbc1d17, Tbc1d19, Tbc1d2, Tbc1d20, Tbc1d22a, Tbc1d22b, Tbc1d23, Tbc1d24, Tbc1d25, Tbc1d2b, Tbc1d31, Tbc1d32,
Tbc1d4, Tbc1d5, Tbc1d7, Tbc1d8, Tbc1d8b, Tbc1d9, Tbc1d9b, Tbca, Tbcb, Tbcc, Tbccd1, Tbcd, Tbce, Tbcel, Tbck, Tbk1, Tbkbp1, Tbl1x, Tbl1xr1, Tbl2, Tbl3, Tbp, Tbpl1, Tbr1, Tbrg1,
Tbrg4, Tbx15, Tbx19, Tbx2, Tbx20, Tbx21, Tbx3, Tbxa2r, Tbxas1, Tc2n, Tcaf1, Tcaf2, Tcaim, Tcam1, Tcea1, Tcea2, Tceal8, Tceal9, Tceanc, Tceanc2, Tcerg1, Tcerg1l, Tcf12, Tcf19, Tcf24,
Tcf25, Tcf3, Tcf4, Tcf7, Tcf7l2, Tcfl5, Tchp, Tcirg1, Tcl1, Tcn2, Tcof1, Tcp1, Tcp11, Tcp11l1, Tcp11l2, Tcta, Tcte2, Tctn1, Tctn3, Tdg, Tdh, Tdp1, Tdp2, Tdrd1, Tdrd3,
Tdrd5, Tdrd7, Tdrkh, Tdrp, Tead2, Tead3, Tec, Tecpr1, Tecpr2, Tecr, Tedc1, Tedc2, Teddm2, Tef, Tefm, Telo2, Ten1, Tenm2, Tenm3, Tenm4, Tent2, Tent4a, Tent4b, Tent5a, Tent5b,
Tent5c, Tent5d, Tep1, Tepsin, Terb1, Terf1, Terf2, Terf2ip, Tert, Tes, Tesc, Tesk1, Tesk2, Tesmin, Tespa1, Tet1, Tet2, Tet3, Tex10, Tex14, Tex15, Tex19.1, Tex2, Tex22, Tex26,
Tex261, Tex264, Tex30, Tex50, Tex9, Tfam, Tfap2c, Tfap4, Tfb1m, Tfb2m, Tfcp2, Tfcp2l1, Tfdp1, Tfdp2, Tfe3, Tfeb, Tfg, Tfip11, Tfpi, Tfpt, Tfrc, Tg, Tgds, Tgfa, Tgfb1,
Tgfb1i1, Tgfb3, Tgfbi, Tgfbr1, Tgfbr3, Tgfbrap1, Tgif1, Tgif2, Tgm2, Tgs1, Tgtp1, Tgtp2, Tha1, Thada, Thap1, Thap11, Thap12, Thap2, Thap3, Thap4, Thap7, Thbs1, Thbs2, Thbs3, Them4,
Them6, Themis, Themis2, Thg1l, Thnsl2, Thoc1, Thoc2, Thoc3, Thoc6, Thoc7, Thop1, Thpo, Thra, Thrap3, Thrb, Thsd1, Thsd7b, Thtpa, Thumpd1, Thumpd2, Thumpd3, Thy1, Thyn1, Tia1, Tial1,
Tiam1, Ticam1, Ticrr, Tifa, Tigar, Tigd2, Tigd3, Tigd5, Tigit, Timcc, Timeless, Timm10, Timm10b, Timm13, Timm17a, Timm21, Timm22, Timm23, Timm44, Timm50, Timm8a1, Timm8b, Timm9, Timmdc1, Timp1,
Timp2, Timp3, Timp4, Tinag, Tinagl1, Tinf2, Tiparp, Tipin, Tiprl, Tjap1, Tjp1, Tjp2, Tk1, Tk2, Tkt, Tlcd1, Tlcd2, Tlcd3a, Tlcd4, Tlcd5, Tle1, Tle2, Tle3, Tle4, Tle5,
Tle6, Tlk1, Tlk2, Tll1, Tll2, Tln1, Tlnrd1, Tlr1, Tlr12, Tlr5, Tlr6, Tlx2, Tm2d1, Tm2d2, Tm2d3, Tm4sf5, Tm6sf1, Tm7sf2, Tm7sf3, Tm9sf1, Tm9sf2, Tm9sf3, Tm9sf4, Tma16, Tma7,
Tmbim1, Tmbim4, Tmbim6, Tmc5, Tmc6, Tmc7, Tmc8, Tmcc1, Tmcc2, Tmcc3, Tmco1, Tmco4, Tmco6, Tmed1, Tmed10, Tmed2, Tmed3, Tmed4, Tmed5, Tmed7, Tmed8, Tmed9, Tmeff1, Tmem100, Tmem101,
Tmem106a, Tmem106b, Tmem106c, Tmem107, Tmem108, Tmem109, Tmem11, Tmem115, Tmem116, Tmem117, Tmem119, Tmem120a, Tmem120b, Tmem121b, Tmem123, Tmem125, Tmem126a, Tmem126b, Tmem127, Tmem128, Tmem129, Tmem131, Tmem131l, Tmem132a, Tmem132b,
Tmem135, Tmem138, Tmem140, Tmem141, Tmem143, Tmem144, Tmem147, Tmem14a, Tmem14c, Tmem150a, Tmem150b, Tmem151a, Tmem154, Tmem156, Tmem158, Tmem160, Tmem161a, Tmem161b, Tmem164, Tmem167, Tmem167b, Tmem168, Tmem169, Tmem170, Tmem170b,
Tmem175, Tmem176a, Tmem176b, Tmem177, Tmem178, Tmem178b, Tmem179, Tmem179b, Tmem18, Tmem183a, Tmem184b, Tmem184c, Tmem185a, Tmem185b, Tmem186, Tmem19, Tmem191, Tmem192, Tmem198, Tmem198b, Tmem200b, Tmem201, Tmem203, Tmem205, Tmem208,
Tmem209, Tmem214, Tmem216, Tmem217, Tmem218, Tmem219, Tmem220, Tmem221, Tmem222, Tmem223, Tmem229b, Tmem230, Tmem231, Tmem232, Tmem234, Tmem237, Tmem238, Tmem240, Tmem242, Tmem243, Tmem245, Tmem248, Tmem25, Tmem253, Tmem256,
Tmem259, Tmem260, Tmem263, Tmem266, Tmem267, Tmem268, Tmem270, Tmem271rt, Tmem273, Tmem33, Tmem35b, Tmem37, Tmem38a, Tmem38b, Tmem39a, Tmem39b, Tmem40, Tmem41a, Tmem41b, Tmem42, Tmem43, Tmem44, Tmem45a, Tmem47, Tmem50a,
Tmem50b, Tmem53, Tmem59, Tmem60, Tmem62, Tmem63a, Tmem63b, Tmem64, Tmem65, Tmem67, Tmem68, Tmem69, Tmem70, Tmem71, Tmem79, Tmem80, Tmem86a, Tmem87a, Tmem87b, Tmem8b, Tmem9, Tmem94, Tmem97, Tmem98, Tmem9b,
Tmf1, Tmie, Tmod3, Tmpo, Tmppe, Tmprss12, Tmsb10, Tmsb15b1, Tmsb15l, Tmsb4x, Tmt1a, Tmt1b, Tmtc1, Tmtc2, Tmtc3, Tmtc4, Tmub1, Tmub2, Tmx1, Tmx2, Tmx3, Tmx4, Tnc, Tnf, Tnfaip1,
Tnfaip3, Tnfaip6, Tnfaip8, Tnfaip8l1, Tnfaip8l2, Tnfrsf11a, Tnfrsf11b, Tnfrsf12a, Tnfrsf13b, Tnfrsf13c, Tnfrsf14, Tnfrsf18, Tnfrsf19, Tnfrsf1a, Tnfrsf1b, Tnfrsf21, Tnfrsf22, Tnfrsf23, Tnfrsf25, Tnfrsf26, Tnfrsf8, Tnfrsf9, Tnfsf11, Tnfsf12, Tnfsf14,
Tnfsf9, Tnfsfm13, Tnik, Tnip1, Tnip2, Tnip3, Tnk1, Tnk2, Tnks, Tnks2, Tnni1, Tnni2, Tnni3, Tnnt1, Tnpo1, Tnpo2, Tnpo3, Tnr, Tnrc18, Tnrc6a, Tnrc6b, Tnrc6c, Tns1, Tns3, Tob1,
Tob2, Toe1, Togaram1, Tollip, Tom1, Tom1l1, Tom1l2, Tomm20, Tomm20l, Tomm22, Tomm34, Tomm40, Tomm40l, Tomm5, Tomm6, Tomm7, Tomm70a, Top1, Top1mt, Top2a, Top2b, Top3a, Top3b, Topaz1, Topbp1,
Topors, Tor1a, Tor1aip1, Tor1aip2, Tor1b, Tor2a, Tor4a, Tox, Tox4, Tpbg, Tpcn1, Tpcn2, Tpd52, Tpd52l1, Tpd52l2, Tpgs1, Tpgs2, Tph2, Tpi1, Tpk1, Tpm1, Tpm2, Tpm3, Tpm4, Tpmt,
Tpp1, Tpp2, Tppp, Tppp3, Tpr, Tpra1, Tprg1l, Tprkb, Tprn, Tpst1, Tpst2, Tpt1, Tpx2, Tra2a, Tra2b, Trabd, Trabd2b, Tradd, Traf1, Traf2, Traf3, Traf3ip2, Traf3ip3, Traf4, Traf5,
Traf6, Traf7, Trafd1, Traip, Traj32, Trak1, Trak2, Tram1, Tram2, Trank1, Trap1, Trappc1, Trappc10, Trappc11, Trappc12, Trappc13, Trappc14, Trappc2, Trappc2b, Trappc2l, Trappc3, Trappc3l, Trappc4, Trappc5, Trappc6a,
Trappc6b, Trappc8, Trappc9, Trarg1, Trat1, Trav1, Trav10d, Trav10n, Trav13-5, Trav13d-4, Trav13n-4, Trav14-1, Trav14d-3-dv8, Trav14n-3, Trav15-1-dv6-1, Trav16, Trav16d-dv11, Trav16n, Trav17, Trav18, Trav2, Trav3-4, Trav5-1, Trav6-1, Trav6n-6,
Trav7-1, Trav7d-4, Trav8d-2, Trav8n-2, Trav9-2, Trbj1-1, Trbj1-2, Trbj2-1, Trbj2-2, Trbv1, Trbv12-1, Trbv12-2, Trbv16, Trbv2, Trbv23, Trbv3, Trbv31, Trbv5, Trdmt1, Trdv2-1, Trdv2-2, Treml4, Treml6, Trex1, Trf,
Trgv1, Trgv2, Trgv4, Trgv6, Trgv7, Trib1, Trib2, Trib3, Trim11, Trim12c, Trim13, Trim14, Trim16, Trim17, Trim2, Trim21, Trim23, Trim24, Trim25, Trim26, Trim27, Trim28, Trim3, Trim30a, Trim30b,
Trim30d, Trim32, Trim34a, Trim35, Trim36, Trim37, Trim39, Trim41, Trim44, Trim45, Trim46, Trim56, Trim59, Trim62, Trim65, Trim67, Trim68, Trim7, Trim71, Trim8, Trim80, Trio, Triobp, Trip10, Trip11,
Trip12, Trip13, Trip4, Triqk, Trir, Trit1, Trmo, Trmt1, Trmt10a, Trmt10b, Trmt10c, Trmt11, Trmt112, Trmt13, Trmt1l, Trmt2a, Trmt2b, Trmt44, Trmt5, Trmt6, Trmt61a, Trmt9b, Trmu, Trnau1ap, Trnp1,
Trnt1, Troap, Trp53, Trp53bp1, Trp53bp2, Trp53i11, Trp53i13, Trp53inp1, Trp53inp2, Trp53rka, Trp53rkb, Trpc1, Trpc3, Trpc4ap, Trpm1, Trpm2, Trpm4, Trpm7, Trpm8, Trps1, Trpt1, Trpv2, Trpv4, Trrap, Trub1,
Trub2, Tsacc, Tsc1, Tsc2, Tsc22d1, Tsc22d2, Tsc22d3, Tsc22d4, Tsen15, Tsen2, Tsen34, Tsen54, Tsfm, Tsg101, Tsga10, Tshr, Tshz1, Tshz2, Tshz3, Tsku, Tsn, Tsnax, Tsnaxip1, Tspan12, Tspan13,
Tspan14, Tspan17, Tspan2, Tspan3, Tspan31, Tspan32, Tspan33, Tspan4, Tspan5, Tspan6, Tspan9, Tspear, Tspo, Tspyl1, Tspyl2, Tspyl4, Tsr1, Tsr2, Tsr3, Tssc4, Tssk3, Tssk6, Tst, Tstd2, Tstd3,
Ttbk2, Ttc1, Ttc12, Ttc13, Ttc14, Ttc16, Ttc17, Ttc19, Ttc21a, Ttc21b, Ttc23, Ttc24, Ttc27, Ttc28, Ttc3, Ttc32, Ttc33, Ttc34, Ttc38, Ttc39a, Ttc39b, Ttc39d, Ttc4, Ttc41, Ttc5,
Ttc7, Ttc7b, Ttc8, Ttc9, Ttc9b, Ttc9c, Ttf1, Ttf2, Tti1, Tti2, Ttk, Ttl, Ttll1, Ttll11, Ttll12, Ttll13, Ttll3, Ttll4, Ttll5, Ttll7, Ttll9, Ttpal, Ttyh1, Ttyh3, Tub,
Tuba1b, Tuba1c, Tuba4a, Tuba8, Tubb2a, Tubb2b, Tubb4b, Tubb5, Tubb6, Tubd1, Tube1, Tubg1, Tubg2, Tubgcp2, Tubgcp3, Tubgcp4, Tubgcp5, Tubgcp6, Tufm, Tulp1, Tulp3, Tulp4, Tunar, Tusc1, Tusc2,
Tusc3, Tut1, Tut4, Tut7, Tvp23a, Tvp23b, Twf1, Twf2, Twist1, Twnk, Twsg1, Txk, Txlna, Txlnb, Txlng, Txn1, Txn2, Txndc11, Txndc12, Txndc16, Txndc17, Txndc5, Txndc9, Txnip, Txnl1,
Txnl4a, Txnl4b, Txnrd1, Txnrd2, Txnrd3, Tymp, Tyms, Tyro3, Tyrobp, Tysnd1, Tyw1, Tyw2, Tyw3, Tyw5, Tzmp1, U2af1, U2af1l4, U2af2, U2surp, Uaca, Uap1, Uap1l1, Uba1, Uba2, Uba3,
Uba5, Uba52, Uba6, Uba7, Ubac1, Ubac2, Ubald1, Ubald2, Ubap1, Ubap2, Ubap2l, Ubash3a, Ubash3b, Ubb, Ubc, Ube2a, Ube2b, Ube2c, Ube2d1, Ube2d2a, Ube2d3, Ube2e1, Ube2e2, Ube2e3, Ube2f,
Ube2g1, Ube2g2, Ube2h, Ube2i, Ube2j1, Ube2j2, Ube2k, Ube2l3, Ube2l6, Ube2m, Ube2n, Ube2o, Ube2q1, Ube2q2, Ube2ql1, Ube2r2, Ube2s, Ube2t, Ube2v1, Ube2v2, Ube2w, Ube2z, Ube3a, Ube3b, Ube3c,
Ube3d, Ube4a, Ube4b, Ubfd1, Ubiad1, Ubl3, Ubl4a, Ubl5, Ubl7, Ublcp1, Ubn1, Ubn2, Ubox5, Ubp1, Ubqln1, Ubqln2, Ubqln4, Ubr1, Ubr2, Ubr3, Ubr4, Ubr5, Ubr7, Ubtd1, Ubtd2,
Ubxn1, Ubxn10, Ubxn11, Ubxn2a, Ubxn2b, Ubxn4, Ubxn6, Ubxn7, Ubxn8, Uchl1, Uchl3, Uchl5, Uck1, Uck2, Uckl1, Ucp2, Uevld, Ufd1, Ufl1, Ufm1, Ufsp1, Ufsp2, Ugcg, Ugdh, Uggt1,
Uggt2, Ugp2, Ugt1a6a, Ugt8a, Uhmk1, Uhrf1, Uhrf2, Uimc1, Ulbp1, Ulk1, Ulk2, Ulk3, Ulk4, Umad1, Umps, Unc119, Unc119b, Unc13a, Unc13b, Unc13d, Unc45a, Unc50, Unc5a, Unc5b, Unc5cl,
Unc5d, Unc80, Unc93b1, Ung, Unk, Unkl, Upf1, Upf2, Upf3a, Upf3b, Upk1a, Upk2, Upk3bl, Upp1, Upp2, Uprt, Uqcc1, Uqcc2, Uqcc3, Uqcc4, Uqcc5, Uqcc6, Uqcr10, Uqcr11, Uqcrb,
Uqcrc1, Uqcrc2, Uqcrfs1, Uqcrh, Uqcrq, Urb1, Urb2, Urgcp, Uri1, Urm1, Urod, Uros, Usb1, Use1, Usf1, Usf2, Usf3, Ush1g, Ushbp1, Uso1, Usp1, Usp10, Usp11, Usp12, Usp13,
Usp15, Usp16, Usp18, Usp19, Usp2, Usp20, Usp21, Usp22, Usp24, Usp25, Usp27x, Usp28, Usp3, Usp30, Usp31, Usp32, Usp33, Usp34, Usp35, Usp36, Usp37, Usp38, Usp39, Usp4, Usp40,
Usp42, Usp43, Usp45, Usp46, Usp47, Usp48, Usp49, Usp5, Usp53, Usp54, Usp6nl, Usp8, Usp9x, Uspl1, Ust, Utp11, Utp14a, Utp14b, Utp15, Utp18, Utp20, Utp23, Utp25, Utp3, Utp4,
Utp6, Uts2r, Uty, Uvrag, Uvssa, Uxs1, Uxt, Vac14, Vamp1, Vamp2, Vamp3, Vamp4, Vamp5, Vamp8, Vangl1, Vangl2, Vapa, Vapb, Vars1, Vars2, Vash1, Vash2, Vasn, Vasp, Vat1,
Vav1, Vav2, Vav3, Vbp1, Vcam1, Vcan, Vcf1, Vcl, Vcp, Vcpip1, Vcpkmt, Vdac1, Vdac2, Vdac3, Vegfa, Vegfb, Vegfc, Vegfd, Vezf1, Vezt, Vgf, Vgll1, Vgll3, Vgll4, Vhl,
Vill, Vim, Vipas39, Vipr1, Vipr2, Virma, Vit, Vkorc1, Vkorc1l1, Vma12, Vma21, Vma22, Vmac, Vmn1r4, Vmn1r77, Vmp1, Vnn3, Vopp1, Vpreb1a, Vps11, Vps13a, Vps13b, Vps13c, Vps13d, Vps16,
Vps18, Vps25, Vps26a, Vps26b, Vps26c, Vps28, Vps29, Vps33a, Vps33b, Vps35, Vps35l, Vps36, Vps37a, Vps37b, Vps37d, Vps39, Vps41, Vps45, Vps4a, Vps4b, Vps50, Vps51, Vps52, Vps53, Vps54,
Vps72, Vps8, Vps9d1, Vrk1, Vrk2, Vrk3, Vrtn, Vsig10, Vsir, Vstm2a, Vstm2l, Vta1, Vti1a, Vti1b, Vwa1, Vwa3a, Vwa3b, Vwa5a, Vwa8, Vwf, Wac, Wapl, Wars1, Wars2, Was,
Wasf1, Wasf2, Washc1, Washc2, Washc3, Washc4, Washc5, Wasl, Wbp1, Wbp11, Wbp1l, Wbp2, Wbp4, Wdcp, Wdfy1, Wdfy2, Wdfy3, Wdfy4, Wdhd1, Wdpcp, Wdr1, Wdr11, Wdr12, Wdr13, Wdr18,
Wdr19, Wdr24, Wdr25, Wdr26, Wdr3, Wdr31, Wdr33, Wdr35, Wdr36, Wdr37, Wdr38, Wdr4, Wdr41, Wdr43, Wdr44, Wdr45, Wdr45b, Wdr46, Wdr47, Wdr48, Wdr5, Wdr53, Wdr54, Wdr55, Wdr59,
Wdr5b, Wdr6, Wdr62, Wdr7, Wdr70, Wdr73, Wdr74, Wdr75, Wdr76, Wdr77, Wdr81, Wdr82, Wdr83, Wdr83os, Wdr90, Wdr91, Wdr93, Wdsub1, Wdtc1, Wee1, Wfdc3, Wfs1, Whamm, Whr1, Whrn,
Wif1, Wipf1, Wipf2, Wipf3, Wipi1, Wipi2, Wiz, Wls, Wnk1, Wnk2, Wnt1, Wnt11, Wnt3, Wnt4, Wnt5a, Wnt5b, Wnt6, Wnt7a, Wnt7b, Wnt9a, Wnt9b, Wrap53, Wrap73, Wrn, Wrnip1,
Wsb1, Wsb2, Wscd1, Wscd2, Wtap, Wtip, Wwc1, Wwc2, Wwox, Wwp1, Wwp2, Wwtr1, Xab2, Xaf1, Xbp1, Xcl1, Xdh, Xiap, Xkr5, Xkr6, Xkr8, Xndc1, Xntrpc, Xpa, Xpc,
Xpnpep1, Xpnpep2, Xpnpep3, Xpo1, Xpo4, Xpo5, Xpo6, Xpo7, Xpot, Xpr1, Xrcc1, Xrcc2, Xrcc3, Xrcc4, Xrcc5, Xrcc6, Xrn1, Xrn2, Xrra1, Xtbd1, Xxylt1, Xylb, Xylt1, Xylt2, Yae1d1,
Yaf2, Yap1, Yars1, Yars2, Ybx1, Ybx2, Ydjc, Yeats4, Yes1, Yif1a, Yif1b, Yipf1, Yipf2, Yipf3, Yipf4, Yipf5, Yipf6, Yjefn3, Yju2, Yju2b, Ykt6, Ylpm1, Yme1l1, Ypel1, Ypel2,
Ypel3, Ypel5, Yrdc, Ythdc1, Ythdf1, Ythdf2, Ythdf3, Ywhab, Ywhae, Ywhag, Ywhah, Ywhaq, Ywhaz, Yy1, Yy2, Zap70, Zbbx, Zbed3, Zbed4, Zbed6, Zbp1, Zbtb1, Zbtb10, Zbtb11, Zbtb12,
Zbtb14, Zbtb17, Zbtb18, Zbtb2, Zbtb20, Zbtb21, Zbtb22, Zbtb24, Zbtb25, Zbtb26, Zbtb3, Zbtb33, Zbtb34, Zbtb35, Zbtb37, Zbtb38, Zbtb39, Zbtb4, Zbtb40, Zbtb41, Zbtb42, Zbtb43, Zbtb44, Zbtb45, Zbtb46,
Zbtb48, Zbtb49, Zbtb5, Zbtb6, Zbtb7a, Zbtb7b, Zbtb7c, Zbtb8a, Zbtb8os, Zbtb9, Zc2hc1a, Zc3h10, Zc3h11a, Zc3h12a, Zc3h12b, Zc3h12c, Zc3h13, Zc3h14, Zc3h15, Zc3h18, Zc3h3, Zc3h4, Zc3h6, Zc3h7a, Zc3h8,
Zc3hav1, Zc3hav1l, Zc3hc1, Zc4h2, Zcchc10, Zcchc14, Zcchc17, Zcchc2, Zcchc24, Zcchc4, Zcchc7, Zcchc8, Zcchc9, Zcrb1, Zcwpw1, Zdhhc12, Zdhhc13, Zdhhc14, Zdhhc16, Zdhhc17, Zdhhc18, Zdhhc2, Zdhhc20, Zdhhc21, Zdhhc23,
Zdhhc24, Zdhhc3, Zdhhc4, Zdhhc5, Zdhhc6, Zdhhc7, Zdhhc8, Zdhhc9, Zeb1, Zeb2, Zer1, Zfand1, Zfand2a, Zfand2b, Zfand3, Zfand4, Zfand5, Zfand6, Zfas1, Zfat, Zfc3h1, Zfhx2, Zfp1, Zfp1003, Zfp1005,
Zfp1006, Zfp1008, Zfp101, Zfp105, Zfp106, Zfp11, Zfp110, Zfp111, Zfp112, Zfp113, Zfp114, Zfp119a, Zfp119b, Zfp12, Zfp120, Zfp128, Zfp141, Zfp142, Zfp143, Zfp146, Zfp148, Zfp157, Zfp160, Zfp169, Zfp174,
Zfp180, Zfp182, Zfp184, Zfp189, Zfp2, Zfp202, Zfp207, Zfp212, Zfp213, Zfp217, Zfp219, Zfp229, Zfp235, Zfp236, Zfp239, Zfp24, Zfp248, Zfp251, Zfp26, Zfp260, Zfp263, Zfp266, Zfp267, Zfp268, Zfp27,
Zfp273, Zfp275, Zfp276, Zfp277, Zfp28, Zfp280b, Zfp280c, Zfp280d, Zfp281, Zfp282, Zfp286, Zfp292, Zfp3, Zfp30, Zfp300, Zfp316, Zfp318, Zfp319, Zfp322a, Zfp324, Zfp326, Zfp329, Zfp334, Zfp335, Zfp341,
Zfp345, Zfp346, Zfp35, Zfp354a, Zfp354b, Zfp354c, Zfp358, Zfp36, Zfp362, Zfp365, Zfp367, Zfp369, Zfp36l1, Zfp36l2, Zfp37, Zfp382, Zfp383, Zfp384, Zfp385c, Zfp39, Zfp395, Zfp397, Zfp398, Zfp40, Zfp407,
Zfp408, Zfp41, Zfp410, Zfp414, Zfp418, Zfp420, Zfp422, Zfp423, Zfp426, Zfp428, Zfp429, Zfp438, Zfp444, Zfp446, Zfp449, Zfp451, Zfp455, Zfp456, Zfp457, Zfp458, Zfp46, Zfp462, Zfp467, Zfp472, Zfp473,
Zfp493, Zfp507, Zfp51, Zfp511, Zfp512, Zfp512b, Zfp513, Zfp516, Zfp518a, Zfp518b, Zfp521, Zfp523, Zfp524, Zfp526, Zfp532, Zfp536, Zfp54, Zfp551, Zfp553, Zfp558, Zfp560, Zfp563, Zfp566, Zfp568, Zfp57,
Zfp574, Zfp579, Zfp58, Zfp580, Zfp583, Zfp592, Zfp593, Zfp595, Zfp597, Zfp598, Zfp599, Zfp60, Zfp605, Zfp606, Zfp607b, Zfp608, Zfp609, Zfp61, Zfp617, Zfp618, Zfp619, Zfp62, Zfp622, Zfp623, Zfp628,
Zfp629, Zfp637, Zfp638, Zfp639, Zfp64, Zfp644, Zfp646, Zfp65, Zfp652, Zfp653, Zfp655, Zfp658, Zfp661, Zfp663, Zfp664, Zfp667, Zfp668, Zfp672, Zfp677, Zfp68, Zfp687, Zfp688, Zfp689, Zfp69, Zfp691,
Zfp692, Zfp696, Zfp697, Zfp7, Zfp703, Zfp704, Zfp706, Zfp707, Zfp708, Zfp709, Zfp710, Zfp712, Zfp715, Zfp719, Zfp729a, Zfp729b, Zfp738, Zfp74, Zfp740, Zfp746, Zfp747, Zfp747l1, Zfp748, Zfp759, Zfp760,
Zfp763, Zfp764, Zfp764l1, Zfp768, Zfp770, Zfp771, Zfp773, Zfp777, Zfp784, Zfp786, Zfp787, Zfp788, Zfp790, Zfp791, Zfp799, Zfp800, Zfp804a, Zfp808, Zfp809, Zfp81, Zfp810, Zfp819, Zfp82, Zfp821, Zfp825,
Zfp827, Zfp830, Zfp84, Zfp846, Zfp85, Zfp850, Zfp865, Zfp866, Zfp867, Zfp868, Zfp87, Zfp871, Zfp874a, Zfp874b, Zfp882, Zfp90, Zfp91, Zfp92, Zfp93, Zfp932, Zfp933, Zfp935, Zfp938, Zfp94, Zfp940,
Zfp942, Zfp945, Zfp946, Zfp947, Zfp948, Zfp949, Zfp950, Zfp952, Zfp953, Zfp954, Zfp956, Zfp958, Zfp959, Zfp960, Zfp961, Zfp963, Zfp971, Zfp972, Zfp974, Zfp975, Zfp985, Zfp994, Zfp995, Zfp998, Zfpl1,
Zfpm1, Zfr, Zfr2, Zfx, Zfyve1, Zfyve16, Zfyve19, Zfyve21, Zfyve26, Zfyve27, Zfyve28, Zfyve9, Zgpat, Zgrf1, Zhx1, Zhx2, Zhx3, Zic4, Zik1, Zkscan1, Zkscan14, Zkscan17, Zkscan2, Zkscan3, Zkscan4,
Zkscan5, Zkscan6, Zkscan8, Zmat1, Zmat2, Zmat3, Zmat5, Zmiz1, Zmiz2, Zmpste24, Zmym1, Zmym2, Zmym3, Zmym4, Zmym5, Zmym6, Zmynd10, Zmynd11, Zmynd12, Zmynd15, Zmynd19, Zmynd8, Znfx1, Zng1, Znhit1,
Znhit2, Znhit3, Znhit6, Znrd2, Znrf1, Znrf2, Znrf3, Zpbp2, Zpr1, Zranb1, Zranb2, Zranb3, Zrsr2, Zrsr2-ps1, Zscan12, Zscan2, Zscan20, Zscan21, Zscan22, Zscan25, Zscan26, Zscan29, Zswim1, Zswim3, Zswim4,
Zswim5, Zswim6, Zswim7, Zswim8, Zswim9, Zup1, Zw10, Zwilch, Zwint, Zxdc, Zyg11a, Zyg11b, Zyx, Zzef1, Zzz3
